Organism: Rattus norvegicus
Source: Gene Ontology annotations
Aspect: biological process
Evidence codes: IEP expression pattern

Genes annotated directly (4):
- Hsf1 (heat shock transcription factor 1): involved in, IEP PMID:23055521; IEP PMID:23185570
- Prkn (parkin RBR E3 ubiquitin protein ligase): involved in, IEP PMID:28761318
- Cyba (cytochrome b-245 alpha chain): involved in, IEP PMID:12241540
- Cybb (cytochrome b-245 beta chain): involved in, IEP PMID:12241540

GO term: cellular response to L-glutamine
Any process that results in a change in state or activity of a cell (in terms of movement, secretion, enzyme production, gene expression, etc.) as a result of a L-glutamine stimulus.
Identifier: GO:1904845
Parent terms: is a cellular response to amino acid stimulus; is a cellular response to nitrogen compound; is a cellular response to oxygen-containing compound; is a response to L-glutamine
